Set: Tuberculosis, Multidrug-Resistant
Species: Homo sapiens
Database: Enrichr library DisGeNET
Set type: genes associated with a disease
Resource: https://www.disgenet.org

Genes (13):
FASTK, GNLY, HLA-DRB1, IL4, INHA, MAS1, MT1JP, NCAPG2, P2RX7, PRDX5, RENBP, SLC11A1, VDR
